Organism: Macaca mulatta
Source: Gene Ontology annotations
Aspect: biological process
Evidence codes: IBA biological aspect of ancestor; IEA electronic annotation

Genes annotated directly (2):
- MTPN (myotrophin): involved in, IBA; IEA
- ASB2 (ankyrin repeat and SOCS box containing 2): involved in, IBA

Further genes annotated to more specific terms (3):
CARMIL1 CARMIL2 CRACD

GO term: regulation of barbed-end actin filament capping
Any process that modulates the frequency, rate or extent of barbed-end actin filament capping.
Identifier: GO:2000812
Synonyms: regulation of barbed-end actin capping activity; regulation of barbed-end F-actin capping activity; regulation of plus-end actin filament capping activity; regulation of plus-end F-actin capping activity
Parent terms: is a regulation of actin filament polymerization; is a regulation of actin filament depolymerization
Regulates: regulates barbed-end actin filament capping
Child terms with annotated genes: negative regulation of barbed-end actin filament capping (3)
